Phenotype: apical ectodermal ridge median fin fold
Species: Danio rerio
Database: ZFIN single-gene phenotypes, by affected structure or process
Description: Apical ectodermal ridge that is part of the median fin fold.
Identifier: ZFA:0000717
Parent terms: is a apical ectodermal ridge; part of median fin fold
Aspect: zebrafish anatomy

Genes whose perturbation gives this phenotype (1):
- nrg2a (neuregulin 2a): (cell morphology) nrg2a<mn0237Gt/mn0237Gt>; sqet37Et ZDB-PUB-150626-2; (cell morphology) nrg2a<mn0237Gt/mn0237Gt> ZDB-PUB-150626-2
